Autosomal recessive congenital cerebellar ataxia due to GRID2 deficiency ORPHA:363432
Homo sapiens, Enrichr library Orphanet Augmented 2021

Set type: genes associated with a disease
Resource: http://www.orphadata.org/

Genes (101):
ADCY8, ADCYAP1R1, ADGRB3, ADGRL3, ASTN1, ATCAY, ATRNL1, BRINP1, CA10, CACNA1B, CACNG7, CADM2, CAMKV, CCDC177, CCKBR, CHRNA4, CLVS2, CNTN2, CNTNAP2, CSRNP3, CTNNA2, CTNND2, DLGAP1, ELAVL2, ERC2,
FAT3, GABRA5, GABRB3, GABRG1, GABRG2, GAL3ST3, GALNT13, GALNT17, GAP43, GDAP1L1, GPM6B, GRIA2, GRIA4, GRID2, GRM3, IGLON5, JPH4, KCND2, KCNQ2, KCTD8, KIF1A, KIF5A, KIF5C, LHFPL4, LRFN5,
LRRC3B, LRRTM1, LRRTM3, MDGA2, MEGF10, MMD2, NCAN, NEFM, NLGN1, NLGN4X, NRG3, NRXN1, OLFM3, OPCML, PAK5, PCDH8, PHF21B, PLP1, PLPPR5, PTPN5, PTPRZ1, PURG, RAB3C, RBFOX1, RGS8,
RIT2, RND2, SALL3, SCG3, SH3GL2, SLC35F1, SLC8A2, SLITRK1, SLITRK3, SNAP91, SNCB, ST8SIA3, SULT4A1, SYT4, SYT6, TCEAL2, TCEAL5, TMEM132B, TMEM151B, TMEM179, TMEM200C, UNC13A, UNC5D, VSTM2B, ZDHHC22,
ZIC3
